isoflavone 7-O-glucosyltransferase activity
Bos taurus, Gene Ontology annotations

Catalysis of the reaction: UDP-glucose + isoflavone = UDP + isoflavone 7-O-beta-D-glucoside.

Identifier: GO:0050004
Parent terms: is a UDP-glucosyltransferase activity
Aspect: molecular function
Evidence codes: IEA electronic annotation

Genes annotated directly (2):
- LOC525484 (UDP-glucuronosyltransferase 3A1): enables, IEA
- UGT3A2 (UDP glycosyltransferase family 3 member A2): enables, IEA
